GO term: proximal/distal pattern formation
Species: Sus scrofa
Database: Gene Ontology annotations
Description: The regionalization process in which specific areas of cell differentiation are determined along a proximal/distal axis. The proximal/distal axis is defined by a line that runs from main body (proximal end) of an organism outward (distal end).
Identifier: GO:0009954
Parent terms: is a regionalization
Child terms with annotated genes: proximal/distal axis specification (1); proximal/distal pattern formation involved in nephron development (5)
Aspect: biological process
Evidence codes: IBA biological aspect of ancestor; IEA electronic annotation

Genes annotated directly (1):
- DLL1 (delta like canonical Notch ligand 1): involved in, IEA

Genes annotated directly: involved in, IBA (4):
- HOXA9 (homeobox A9)
- HOXD9 (homeobox D9)
- HOXC9 (homeobox C9)
- HOXB9 (homeobox B9)

Further genes annotated to more specific terms (6):
- SIX3 (SIX homeobox 3)
- HES5 (hes family bHLH transcription factor 5)
- OSR1 (odd-skipped related transcription factor 1)
- IRX1 (iroquois homeobox 1)
- IRX3 (iroquois homeobox 3)
- IRX2 (iroquois homeobox 2)
